Cell type: integument, flower
Species: Oryza sativa
Database: Plant Cell Marker DataBase
Plant Ontology: PO:0020021
Tissue: flower

Markers, experimental evidence (1):
- LOC9270401 (phosphate transporter PHO1-1-like): PMID 32484878
